# Ganglioside GQ1c (d18:1/18:0)

Organism: Homo sapiens
Source: Harmonizome dataset HMDB Metabolites of Enzymes
Set type: metabolite
Association: protein-metabolite associations by manual literature curation
Measurement: association by literature curation

Genes (39):
B3GALT5 B3GNT5 CD1A CD1B CD1C CD1D CD1E CPTP GBA2 GBGT1 GLTP GLTPD2 GM2A GPAA1 LBP NPC2 PIGA PIGB PIGC PIGF PIGG PIGH PIGK PIGL PIGM
PIGN PIGO PIGP PIGQ PIGS PIGT PIGU PIGV PIGW PIGX PIGY PIGZ PLEKHA8 PLEKHA8P1

Link: http://www.hmdb.ca/metabolites/HMDB11950
